complement component 6 deficiency
Homo sapiens, GenCC gene-disease validity submissions

Identifier: MONDO:0012908

Genes (1):
- C6 (complement C6): strong (autosomal recessive, Ambry Genetics); strong (autosomal recessive, Labcorp Genetics (formerly Invitae)) PMID:9472666 PMID:9856498
